# endometrial disease

Organism: Danio rerio
Source: Alliance of Genome Resources disease annotations
Evidence codes: IEA electronic annotation

A uterine disease that is located in the endometrium.

Associated genes (62):
- bcl2a (BCL2 apoptosis regulator a): marker via orthology, IEA based on BCL2 (Hsa)
- bcl2b (BCL2 apoptosis regulator b): marker via orthology, IEA based on BCL2 (Hsa)
- calb2a (calbindin 2a): marker via orthology, IEA based on CALB2 (Hsa)
- calb2b (calbindin 2b): marker via orthology, IEA based on CALB2 (Hsa)
- ccnd1 (cyclin D1): marker via orthology, IEA based on CCND1 (Hsa)
- cd44a (CD44 molecule (IN blood group) a): marker via orthology, IEA based on CD44 (Hsa) | implicated via orthology, IEA based on CD44 (Hsa)
- cd44b (CD44 molecule (IN blood group) b): implicated via orthology, IEA based on CD44 (Hsa) | marker via orthology, IEA based on CD44 (Hsa)
- cdk2 (cyclin dependent kinase 2): marker via orthology, IEA based on CDK2 (Hsa)
- cdk4 (cyclin dependent kinase 4): marker via orthology, IEA based on CDK4 (Hsa)
- cdkn1a (cyclin dependent kinase inhibitor 1A): implicated via orthology, IEA based on CDKN1A (Hsa) | marker via orthology, IEA based on CDKN1A (Hsa)
- cdkn1ba (cyclin dependent kinase inhibitor 1Ba): marker via orthology, IEA based on CDKN1B (Hsa)
- cdkn1bb (cyclin dependent kinase inhibitor 1Bb): marker via orthology, IEA based on CDKN1B (Hsa)
- cdkn2 (cyclin dependent kinase inhibitor 2): implicated via orthology, IEA based on CDKN2B (Hsa) | marker via orthology, IEA based on CDKN2A (Hsa)
- ctnna1 (catenin alpha 1): marker via orthology, IEA based on CTNNA1 (Hsa)
- ctnnb1 (catenin beta 1): marker via orthology, IEA based on CTNNB1 (Hsa)
- ctnnb2 (catenin, beta 2): marker via orthology, IEA based on CTNNB1 (Hsa)
- dnmt1 (DNA methyltransferase 1): marker via orthology, IEA based on DNMT1 (Hsa)
- dnmt3ba (DNA methyltransferase 3 beta, duplicate a): marker via orthology, IEA based on DNMT3B (Hsa)
- dnmt3bb.1 (DNA methyltransferase 3 beta, tandem duplicate b.1): marker via orthology, IEA based on DNMT3B (Hsa)
- dnmt3bb.2 (DNA methyltransferase 3 beta, tandem duplicate b.2): marker via orthology, IEA based on DNMT3B (Hsa)
- dnmt3bb.3 (DNA methyltransferase beta, tandem duplicate b.3): marker via orthology, IEA based on DNMT3B (Hsa)
- egf (epidermal growth factor): marker via orthology, IEA based on EGF (Hsa)
- erbb2 (erb-b2 receptor tyrosine kinase 2): implicated via orthology, IEA based on ERBB2 (Hsa) | marker via orthology, IEA based on ERBB2 (Hsa)
- erbb3a (erb-b2 receptor tyrosine kinase 3a): marker via orthology, IEA based on ERBB3 (Hsa)
- erbb3b (erb-b2 receptor tyrosine kinase 3b): marker via orthology, IEA based on ERBB3 (Hsa)
- erbb4a (erb-b2 receptor tyrosine kinase 4a): marker via orthology, IEA based on ERBB4 (Hsa)
- erbb4b (erb-b2 receptor tyrosine kinase 4b): marker via orthology, IEA based on ERBB4 (Hsa)
- ercc2 (ERCC excision repair 2, TFIIH core complex helicase subunit): implicated via orthology, IEA based on ERCC2 (Hsa)
- fgfr2 (fibroblast growth factor receptor 2): implicated via orthology, IEA based on FGFR2 (Hsa)
- fhit (fragile histidine triad diadenosine triphosphatase): marker via orthology, IEA based on FHIT (Hsa)
- flt1 (fms related receptor tyrosine kinase 1): marker via orthology, IEA based on FLT1 (Hsa)
- gsk3ba (glycogen synthase kinase 3 beta, genome duplicate a): implicated via orthology, IEA based on GSK3B (Hsa)
- gsk3bb (glycogen synthase kinase 3 beta, genome duplicate b): implicated via orthology, IEA based on GSK3B (Hsa)
- hdac1 (histone deacetylase 1): marker via orthology, IEA based on HDAC1 (Hsa)
- igfbp3 (insulin like growth factor binding protein 3): marker via orthology, IEA based on IGFBP3 (Hsa)
- im:7151449 (im:7151449): marker via orthology, IEA based on CD46 (Hsa)
- inha (inhibin subunit alpha): marker via orthology, IEA based on INHA (Hsa)
- jag1a (jagged canonical Notch ligand 1a): marker via orthology, IEA based on JAG1 (Hsa)
- jag1b (jagged canonical Notch ligand 1b): marker via orthology, IEA based on JAG1 (Hsa)
- kdr (kinase insert domain receptor (a type III receptor tyrosine kinase)): marker via orthology, IEA based on KDR (Hsa)
- kras (KRas proto-oncogene, GTPase): implicated via orthology, IEA based on KRAS (Hsa)
- lnpep (leucyl and cystinyl aminopeptidase): marker via orthology, IEA based on LNPEP (Hsa)
- mapk3 (mitogen-activated protein kinase 3): implicated via orthology, IEA based on MAPK3 (Hsa)
- met (MET proto-oncogene, receptor tyrosine kinase): implicated via orthology, IEA based on Met (Rno)
- mmp2 (matrix metallopeptidase 2): marker via orthology, IEA based on MMP2 (Hsa)
- msh2 (mutS homolog 2 (E. coli)): marker via orthology, IEA based on MSH2 (Hsa)
- ogg1 (8-oxoguanine DNA glycosylase): implicated via orthology, IEA based on OGG1 (Hsa)
- phb1 (prohibitin 1): marker via orthology, IEA based on PHB1 (Hsa)
- pik3cb (phosphatidylinositol-4,5-bisphosphate 3-kinase, catalytic subunit beta): marker via orthology, IEA based on PIK3CB (Hsa)
- ptena (phosphatase and tensin homolog A): implicated via orthology, IEA based on PTEN (Hsa) | marker via orthology, IEA based on PTEN (Hsa)
- ptenb (phosphatase and tensin homolog B): marker via orthology, IEA based on PTEN (Hsa) | implicated via orthology, IEA based on PTEN (Hsa)
- ptgs2a (prostaglandin-endoperoxide synthase 2a): marker via orthology, IEA based on PTGS2 (Hsa)
- ptgs2b (prostaglandin-endoperoxide synthase 2b): marker via orthology, IEA based on PTGS2 (Hsa)
- rb1 (retinoblastoma 1): marker via orthology, IEA based on RB1 (Hsa)
- si:ch73-383l1.1 (si:ch73-383l1.1): marker via orthology, IEA based on ERBB4 (Hsa)
- skp2 (S-phase kinase-associated protein 2, E3 ubiquitin protein ligase): marker via orthology, IEA based on SKP2 (Hsa)
- st14a (ST14 transmembrane serine protease matriptase a): marker via orthology, IEA based on ST14 (Hsa)
- st14b (ST14 transmembrane serine protease matriptase b): marker via orthology, IEA based on ST14 (Hsa)
- stat3 (signal transducer and activator of transcription 3 (acute-phase response factor)): marker via orthology, IEA based on STAT3 (Hsa)
- sult1st4 (sulfotransferase family 1, cytosolic sulfotransferase 4): implicated via orthology, IEA based on SULT1A1 (Hsa)
- tert (telomerase reverse transcriptase): marker via orthology, IEA based on TERT (Hsa)
- tp73 (tumor protein p73): implicated via orthology, IEA based on TP73 (Hsa)

Further genes annotated to more specific terms (201):
adrb3a, adrb3b, akt2, angpt1, angpt2a, angpt2b, apc, apex1, ar, areg, arid1aa, arid1ab, atm, atp7b, atr, aurka, aurkb, axin2, bada, badb, bag1, bcl2l1, bet1l, birc5a, birc5b,
bmp4, braf, brca2, bsg, ca9, casp3a, casp3b, casp6a, casp6b.1, casp6b.2, casp7, ccnb1, ccne1, cd59a, cd59b, cd82a, cd82b, cd9a, cd9b, cdc25b, cdh1, cdh13, cga, chek2, comta,
comtb, cyp19a1a, cyp19a1b, cyp1a, daxx, dre-mir-152, dre-mir-21-1, dre-mir-21-2, ebag9, eftud2, egfra, egfrb, eno2, erap1a, erap1b, errfi1a, esr1, fgf1a, fgf1b, fgf2, fgf7, foxo3a, foxo3b, ghrh, gpx3,
grb2a, grb2b, hdac3, hoxb13a, hrasa, hrasb, htra2-10, htra2-14, htra2-3, htra2-4, htra2-6, htra2-7, il10, inhbaa, inhbab, irf1b, jak1, jun, jupa, jupb, kiss1, kita, kitb, lta, ly97.2,
mapk1, mcm4, mcph1, mlh1, mlh3, mmp9, mre11a, msh3, msh6, ncoa1, ncor2, nkx2-1, nlrc11, nlrc8, nlrc9, notch1a, notch1b, pdcd10a, pdcd10b, pdgfra, pdgfrb, pgm1, pik3cd, pik3r1, pold1,
pole, prkcaa, prkcab, ptges, ptgs1, ptk2aa, ptk2ab, rad21a, rad21b, rassf1, rca2.1, rca2.2, rnasel2, rnasel3, rrm2, runx1, runx3, shbg, si:busm1-sl7.7, si:ch211-181d7.1, si:ch211-181d7.2, si:ch211-196h16.5, si:ch211-226m16.2, si:ch73-217n20.1, si:dkey-10b15.8,
si:dkey-121n8.7, si:dkey-30c15.12, smad2, smad3a, smad3b, smad4a, smad4b, smad7, socs2, spag9a, spag9b, sparc, spp1, stk11, sult1st1, sult1st2, sult1st3, sult1st9, tgfbr3, timp2a, timp2b, timp4.1, timp4.2, timp4.3, tnfa,
tnfb, tnfrsf1a, tnfrsf1b, top6bl, tp53, tsg101a, tsg101b, tymp, ugt1a4, ugt1a5, ugt1a7, ugt1b1, ugt1b2, ugt1b3, ugt1b4, ugt1b5, ugt1b7, wif1, wnt2, wnt4, wnt4b, wnt5a, wt1a, wt1b, ywhaqa,
ywhaqb

Identifier: DOID:1005
Synonyms: endometrial diseases
Parent terms: is a uterine disease
Child terms with annotated genes: endometrial hyperplasia (10); endometritis (6); Endometrial Neoplasms (230)
